Organism: Homo sapiens
Source: Rat Genome Database disease ontology annotations
Evidence codes: EXP inferred from experiment; IAGP association of genotype and phenotype

Genes annotated directly (1):
- FGF3 (fibroblast growth factor 3): EXP from CTD; IAGP from ClinVar; IAGP from OMIM; 6 more

Disease: Congenital Deafness with Inner Ear Agenesis, Microtia, and Microdontia
Identifier: DOID:9005439
Synonyms: Congenital Deafness with Labyrinthine Aplasia, Microtia, and Microdontia; DEAFNESS WITH LABYRINTHINE APLASIA, MICROTIA, AND MICRODONTIA; Deafness with Labyrinthine Aplasia Microtia and Microdontia (LAMM); deafness with Lamm; FGF3-RELATED DISORDER; FGF3-RELATED DISORDERS
Parent terms: is a sensorineural hearing loss; is a Congenital Microtia; is a Tooth Abnormalities
